# urease complex

Organism: Arabidopsis thaliana
Source: Gene Ontology annotations
Aspect: cellular component
Evidence codes: IEA electronic annotation

A multiprotein nickel-containing complex that possesses urease activity (catalysis of the hydrolysis of urea to ammonia and carbon dioxide).

Genes annotated directly (1):
- URE (urease): part of, IEA

Identifier: GO:0035550
Parent terms: is a catalytic complex; part of cytoplasm
